Organism: Homo sapiens
Source: Enrichr library PPI Hub Proteins
Set type: proteins that physically interact with the named protein or belong to its complex
Resource: http://amp.pharm.mssm.edu/X2K

Genes (174):
ADE, AMBRA1, ATPD, BICRAL, CADA, CCDC57, CCN2, CCR1, CD74, CDKN2A, CEDA, CHML, CHRDL1, CLIC1, COL3A1, CSDE1, CSPA, CSPE, CTNNB1, CYCA, CYSB, DAG1, DAM, DAZAP2, DCTR,
DDX46, DENND4B, DHX32, DLGAP4, DPPF, DPYD, EEF1G, ELBB, FABA, FBN2, FBXL5, FECI, FHL2, FKPB, FLIA, GAPA, GCVP, GLNB, GREA, GREB, HAX1, HFQ, HLF, HNS, HSCC,
HSP90B1, HUPA, IBPA, IGHA2, IQGAP1, JUN, KLRB1, KRABD5, LDH, LRP4, LSM7, LYSU, MARK3, MAT2A, MATR3, MRC1, MREB, MRFAP1, MRPL1, MUTL, NCK1, NORV, NUSA, NUSG, OGT,
OMPL, OPN1MW, PCF11, PIAS3, PIK3R1, POLA1, PPIB, PPM1A, PPP1R9B, PRKACA, PSD3, PSMD1, PSTB, PYRG, RAPGEF1, RATB, RESF1, RHLE, RHO, RHSE, RIBD, RLUC, RNF212, RNFC, RPLA,
RPLB, RPLD, RPLK, RPLL, RPLV, RPMG, RPOA, RPOC, RPOD, RPOE, RPOH, RPON, RPOS, RPOZ, RPSC, RPSE, RPSF, RPSG, RPSJ, RPSL, RPSN, RPST, RPSU, RTRAF, SDHA,
SECA, SFXN3, SIGC, SLC2A3, SLCO1A2, SLK, SLU7, SMCHD1, SMG, SRSF3, SSB, SSPA, TAPBP, TBX22, TEF, TGT, TIG, TOPA, TORR, TRERF1, TRIM22, TRXA, TTLL3, TUFA, TUSA,
UFL1, USG, USP28, USP54, USP9X, USPG, UVRD, VAPA, VPS18, WCAK, XDHD, YACL, YAHO, YBED, YBHF, YBHK, YDDE, YEGD, YICC, YIDE, ZNF24, ZNF277, ZNF506, ZZZ3

Set: RPOB
